Organism: Homo sapiens
Source: Enrichr library Rummagene transcription factors
Set type: gene sets mined from supplementary tables of open-access papers
Resource: https://rummagene.com/

Genes (19):
AFF3 HES7 HOXA11 HOXA13 HOXD13 HPGD HSPG2 IDS IDUA IFITM5 IFT122 IHH KAT6B KIF22 KIF7 LBR LEMD3 MNX1 P3H1

Set: PMC10020613-Table1.docx-0-GZF1 GZF1
Study: PMC10020613
